Organism: Homo sapiens
Source: Enrichr library BioPlex 2017
Set type: proteins that physically interact with the named protein or belong to its complex
Resource: http://bioplex.hms.harvard.edu/

Genes (18):
- ARL15 (ARF like GTPase 15)
- EFNB3 (ephrin B3)
- GATD1 (glutamine amidotransferase class 1 domain containing 1)
- ISLR (immunoglobulin superfamily containing leucine rich repeat)
- LIPH (lipase H)
- LRP1 (LDL receptor related protein 1)
- NCAPH2 (non-SMC condensin II complex subunit H2)
- NEUROG3 (neurogenin 3)
- PDCD1 (programmed cell death 1)
- PPM1A (protein phosphatase, Mg2+/Mn2+ dependent 1A)
- PSME3 (proteasome activator subunit 3)
- SKAP1 (src kinase associated phosphoprotein 1)
- SLC18A1 (solute carrier family 18 member A1)
- TUBB (tubulin beta class I)
- UBXN11 (UBX domain protein 11)
- VWA5A (von Willebrand factor A domain containing 5A)
- ZNG1A (Zn regulated GTPase metalloprotein activator 1A)
- ZNRD2 (zinc ribbon domain containing 2)

Gene set: RTEL1
